embryonic pattern specification
Drosophila melanogaster, Gene Ontology annotations

The process that results in the patterns of cell differentiation that will arise in an embryo.

Identifier: GO:0009880
Parent terms: is a pattern specification process; part of embryo development
Child terms with annotated genes: embryonic axis specification (110); blastoderm segmentation (186); terminal region determination (17)
Aspect: biological process
Evidence codes: HMP high-throughput mutant phenotype; IBA biological aspect of ancestor; IEA electronic annotation; IEP expression pattern; IGI genetic interaction; IMP mutant phenotype; ISS sequence or structural similarity

Genes annotated directly (21):
- pygo (pygopus): involved in, IMP PMID:11988739; IMP PMID:26312500
- frc (fringe connection): involved in, IMP PMID:11533660; IMP PMID:11533661
- Egfr (Epidermal growth factor receptor): involved in, IGI with Myc PMID:17898168
- retn (retained): involved in, IMP PMID:10477301
- hh (hedgehog): involved in, IEP PMID:1394430
- drm (drumstick): involved in, IMP PMID:11784087
- vls (valois): involved in, IMP PMID:15634703
- pan (pangolin): involved in, IMP PMID:12730381; ISS; IEA
- edl (ETS-domain lacking): involved in, IMP PMID:11357138
- Myc (Myc): involved in, IGI with Egfr PMID:17898168
- tsl (torso-like): involved in, IEP PMID:12814553; IMP PMID:12814553
- psq (pipsqueak): involved in, IMP PMID:21098720
- bowl (brother of odd with entrails limited): involved in, IMP PMID:11784087; IBA
- twe (twine): involved in, HMP PMID:2492966
- stck (steamer duck): involved in, IMP PMID:15596544
- Ptip (PAX transcription activation domain interacting protein): involved in, IMP PMID:19429789
- pip (pipe): involved in, IMP PMID:16049108
- Pu (Punch): involved in, IMP PMID:3115849
- Ssdp (Sequence-specific single-stranded DNA-binding protein): involved in, IMP PMID:26312500
- lin (lines): involved in, IMP PMID:11784087; IMP PMID:8620835
- Gug (Grunge): involved in, IMP PMID:11792320

Genes annotated directly: involved in, IBA (4):
cad, hth, odd, sob

Further genes annotated to more specific terms (176):
Abd-B, AGO1, AGO2, Antp, Apc, Apc2, aPKC, apt, arm, armi, arr, aub, Axn, baz, bcd, bru1, btd, btz, caly, capu, Cdk4, CG7483, Chc, Chi, chic,
ci, cic, clos, cnc, cni, cnk, Cow, croc, CSN5, csul, csw, cuff, D, dally, DCP1, DCP2, Dcr-1, DCTN2-p50, Dfd, Dg, didum, disp, dlg1, dlp, Doa,
dome, dos, dpp, dsh, Dsor1, egl, ems, en, eve, exu, fs(1)h, fs(1)K10, fs(1)M3, fs(1)N, ftz, fu, fz, fz2, gcm, Ge-1, glo, Grip128, Grip75, grk, gsb,
gsb-n, gt, gus, hb, HDAC1, hop, Hrb27C, hry, Hsp83, IKKepsilon, jing, Khc, kis, kn, kni, Kots, Kr, ksr, l(2)gl, lgs, lic, lilli, loco, lost, lsn,
Mad, mael, mago, MED31, Mer, mir-184, mira, Mkrn1, Moe, mon2, msps, nanos, nkd, oc, orb, osk, papi, par-1, Pat1, pb, Pc, Pka-C1, pll, pnr, prd,
pum, qin, Rab6, Raf, Ras85D, RasGAP1, rasp, Rbsn-5, rdx, rl, rt, rump, run, sax, scrib, SelG, sfl, sgg, sgl, Shc, slp1, SmD3, smg, smo, SoxN,
spir, spn-E, spn-F, sqd, sqh, Sry-delta, stan, Stat92E, stau, swa, tej, tio, tll, Tm1, tor, trk, tsh, tsu, tud, Ubx, upd1, vas, Vps25, Vps36, wg,
wls
